Structure: adult SMPad2 lineage neuron
Species: Drosophila melanogaster
Database: Alliance of Genome Resources curated wild-type expression
Description: Any neuron (FBbt:00005106) that is part of some adult (FBbt:00003004) and develops from some neuroblast SMPad2 (FBbt:00050201).
Identifier: FBbt:00050203
Synonyms: adult SMPad2 lineage neuron
Parent terms: is a anterior ectoderm derivative; is a adult CNS neuron; part of adult SMPad2 lineage clone
Child terms with annotated genes: adult fruitless aSP-b neuron (1)

Genes expressed here (1):
- Trhn (Tryptophan hydroxylase neuronal): (adult stage, in situ reporter) PMID:27618265

Further genes annotated to more specific terms (1):
fru
